MRPS22
Homo sapiens, Harmonizome dataset Pathway Commons Protein-Protein Interactions

mitochondrial ribosomal protein S22. Mammalian mitochondrial ribosomal proteins are encoded by nuclear genes and help in protein synthesis within the mitochondrion. Mitochondrial ribosomes (mitoribosomes) consist of a small 28S subunit and a large 39S subunit. They have an estimated 75% protein to rRNA composition compared to prokaryotic ribosomes, where this ratio is reversed. Another difference between mammalian mitoribosomes and prokaryotic ribosomes is that the latter contain a 5S rRNA. Among different species, the proteins comprising the mitoribosome differ greatly in sequence, and sometimes in biochemical properties, which prevents easy recognition by sequence homology. This gene encodes a 28S subunit protein that does not seem to have a counterpart in prokaryotic and fungal-mitochondrial ribosomes. This gene lies telomeric of and is transcribed in the opposite direction from the forkhead box L2 gene. A pseudogene corresponding to this gene is found on chromosome Xq. [provided by RefSeq, Jul 2008] (NCBI Entrez Gene Database, 56945)

Link: http://www.ncbi.nlm.nih.gov/gene/56945
Set type: interacting protein
Association: protein-protein associations from low-throughput or high-throughput protein-protein interaction data
Measurement: association by data aggregation

Genes (1121):
NOP2, MIDEAS, MRPL2, AKAP9, UQCRC2, APC2, SOX2, CDK1, EIF5A2, MED30, BCR, PRPF19, DHX30, RBM28, MOGS, ZNF638, XRCC6, GTF3C1, BICD1, DLGAP4, MRPL22, DYNC1H1, GTF3C3, PREPL, RASSF5,
TRMT1L, YTHDC2, SLC25A1, HNRNPR, COXFA4, MRPL58, SEMG2, ACTN1, AASS, ZC3H18, PCNA, MCM7, RPL31, KANK2, PSMA1, MRPL11, RFC3, ALDH2, MRPL21, ERBB3, SPRR1B, IL25, TOP2A, RPL14, EPS15L1,
SET, DSP, PSMA4, EXOSC2, MRPS34, ALB, TTC21B, RPL5, GCN1, TFAM, RPS12, TTC27, KATNAL2, AHCY, ATP1A1, MRPL55, MRPL44, KARS1, MED12, DBN1, BAIAP2L1, SHMT2, RFC5, ZNF121, SPTBN2,
TSLIG3A, CCN1, DNAJA2, DDX21, AGO2, NCBP1, GTPBP10, FBXL13, GRSF1, SHC1, CPT1A, UBR3, CHD4, RFC4, HUWE1, SPTAN1, FLNC, RPL32, DDX41, PLK1, MYH7B, MTPAP, YARS2, WDR5, UBN1,
PDK3, H2BC21, POP1, SNRPE, SERBP1, SMC4, USP11, MRPL45, MRPL18, RBM14, ATG7, VARS2, RPL24, RPL17, ACTBL2, CTNNB1, ANKFY1, SSR4, LGALS3BP, RPL6, LYAR, CKB, PIK3CB, PPP1CC, APOBEC3B,
PSMA5, RPL35A, PRKDC, GTF3C2, DNAJC7, RPUSD4, MRPL54, RPS4X, SKP1, DARS1, CHCHD1, RPS18, TRMT10C, CSNK2B, RPS7, XPO5, SMC1A, GFAP, PSMB4, MRPL3, FAF1, ABCC5, ALYREF, RPS27L, DHX57,
MSH3, MRPL46, PARD3, HNRNPC, MYL6, RPL36AL, MBL2, FUS, UBE2L3, UBR5, EP400, PWP1, MRPS23, NEK9, SF3A1, SLC25A4, HASPIN, LRRC59, SLC25A5, SRSF2, MRPS16, GOLGA4, ACSM2B, CSE1L, SF3B3,
SHROOM3, DOK6, CSNK2A2, MRPS5, NDUFS1, PRDX6, POM121, PPA1, STK31, MRPL41, VMAC, MRPL49, PHF5A, CPT2, HK1, IQSEC1, MYO5C, ACTR3, RPL30, AARS2, PPRC1, KRI1, RASSF1, TRIM21, COQ8A,
KYAT3, TMEM160, MYO1D, F8, SRSF10, ATG4B, MRPL37, MAP1S, RPLP0, SUPV3L1, PRPH, PTCD3, FARS2, SUCLA2, KHSRP, NUP205, NONO, PLOD3, COIL, SYNE1, HSPB1, MRPL47, NDUFA13, SF3B2, BUB3,
EIF4A1, CWC15, TMED1, HNRNPH1, P4HA1, ATG4A, PSMB3, PURA, HP1BP3, RCC2, TPR, MTA2, CIZ1, MRPL32, HSPA1B, KRT27, CLCF1, SLC25A6, WDR18, MAP1A, NEURL4, ATP2A2, PALS1, MCAT, MRPL1,
TRA2A, ATP5F1B, RPS13, XRN2, MPDZ, CMSS1, NFKB1, ACTB, COPA, MAT2A, FBXW7, PRPF31, DDX52, PPP1CB, ATP5MF, PES1, GTF3C4, TMEM126A, UBA52, TUBGCP2, HNRNPA1, RPL18A, APLF, CCDC106, CLTC,
RPL3, NIPSNAP2, CYP2C8, SLC25A18, PCCB, EIF5A, SNRPD3, NSMAF, TOP1, SUMO3, NME4, SLC7A6, SUPT4H1, SMURF1, DOCK7, COPB1, ZNHIT3, HDHD5, HDAC1, MYLK2, ATP5F1C, S100A8, PRRC2C, PURB, MRPL53,
POLR2H, THNSL1, MED4, RAF1, SF1, FBL, RPS20, NPM1, EEF2, PUSL1, TUBA1C, MRM3, ETFA, KRT24, DDX20, HSPA4L, CCAR1, ZC3HAV1, MYO1C, RTRAF, RPS5, HNRNPA2B1, SPTLC1, ATAD3A, CDC16,
COPG2, SRSF9, POLE, VPS41, MRPS31, SYNCRIP, SRSF5, RBM22, PRKCI, ASS1, DDX28, TIMM21, FANCD2, PARS2, USP9X, RFC2, PSMA7, MRPL38, RNF149, NUP214, KRT71, KPNB1, CCT8, HSPA4, ARL1,
ALDH1B1, HSP90AB1, RNGTT, IPO7, RUVBL2, PTPN23, DDX50, EWSR1, PRPF39, MRPS35, LIMA1, KRT75, TWNK, RPL29, GTF2I, YLPM1, SND1, SEC24B, PTGES2, WDR77, SRP14, YME1L1, ERLIN2, SMARCA5, MRPS21,
NGRN, TUBA4A, CUL1, WDR62, HEATR4, POLR2A, TSFM, FLNB, RPL10, PHGDH, SMARCC2, MRPL9, EIF4A3, PHB2, NUCLEOLIN, LRRC1, PSMC6, PRPF6, LETM1, UBR4, PRKRA, VDAC1, RPL28, PRDX3, ALDH18A1,
MYH4, CLASP2, RPS16, CLTCL1, NEBL, CAND1, NCOA5, SLC25A11, STK3, FLAD1, HNRNPD, MYH7, CTPS1, RPS2, NQO2, MYO9A, IGF2BP2, MRPL28, DDX5, AFG3L2, MRPS2, KDM1A, H2BC12L, EGFR, MSH2,
DAP3, FAM151B, ECH1, PMPCA, EIF3I, MYH10, PDXK, H2BC13, RPL18, ZRANB2, DCAF1, SDHA, PABPC3, CHTF18, GABARAPL2, MYH14, BLM, TOP3A, MATR3, RPS23, RRP1B, HDAC2, ACOT8, TCEAL1, RCBTB1,
PON2, PCMT1, IGF2BP1, LARP7, KHDRBS1, FOXK2, KRT2, TUBB1, RPL26, GSN, XRN1, ILF2, WWP2, IPO9, CTTN, NDUFA8, NOLC1, RPL23A, HSP90AA1, UBR2, ANP32B, RBM15, PABPC5, CAPZA1, UQCRC1,
SRP9, RPL36, MTIF2, NME1, TRA2B, AGO1, DDX17, CLPX, AP2M1, CCT7, HNRNPK, UQCRFS1, MMS19, SART3, KEAP1, MCCC2, GNB3, MTHFD1L, HSD17B10, RSL1D1, ATP5PD, SRRT, HNRNPU, NOP58, NRDC,
OAT, ATG2A, PEF1, POFUT2, NOA1, STOML2, TRIM41, EDC4, POLR1E, HARS2, ZFP91, TMED2, RPL8, HACD3, ZSWIM9, PPP1CA, HERC2, STK4, LARP1, PIK3R3, PABPC1L, RNF2, HSP90AB2P, KPNA2, HADHB,
RBM25, RPL27A, HSPD1, SQOR, NUP153, RBM10, LYZ, RPL7, PGGT1B, MED14, HNRNPA3, MRPS25, AURKA, MRPL16, NAP1L1, PBRM1, MRPL39, LMNA, PSMD5, MED1, H1-3, OXA1L, AGK, SRSF1, HNRNPUL2,
COPB2, OBSL1, RIBC2, UBL4A, ACAD9, PROSER2, MRPS18B, SIPA1L2, DPM1, ATAD3C, GTF3C5, RPL7A, IDH3B, XRCC5, CAD, IRAK1, MRPL4, RPL22, RPS25, PELO, PIK3R2, MAP1B, ZNF326, HSPA5, GPC4,
MRPS11, PSMD2, SMURF2, PIK3R1, TUBB, MTHFD1, DDX3X, GAPDH, GLDC, GCDH, NDUFV1, SLIRP, EIF3A, POLR2C, EEF1A1, RACK1, NDUFA9, EIF3CL, ANP32A, PSME4, NDUFAF3, FLG, ARF4, EXOSC4, SNRPG,
SRSF3, AMPD1, MED17, MSH6, EEF1A2, RRBP1, MAX, HCFC1, SYNGAP1, SKIC3, SPTBN1, RPL23, ERCC3, RBM43, PRORP, HSPA1L, BARD1, LACTB, USP7, EIF2A, CSNK2A1, PSMC2, UBE2O, UBE3C, RPL13A,
DNAJA3, MED16, TEFM, LAD1, HSPA9, MYO1B, ATP5F1A, CFL1, TUBG1, UBC, ZNF512B, ATP5PB, YWHAE, HNRNPCL1, NKRF, SSBP1, GABARAP, ANAPC5, ACTL6A, ATG3, FYCO1, TUBA1A, CEPT1, POLD1, EIF4EBP3,
TARDBP, RPS8, HRNR, MMAB, MARS1, ENO2, MED13, SRPX, TFB2M, PELP1, POLDIP2, MRPS26, FOXK1, RCC1L, SCN1A, C18orf32, GNL2, RBMX, ATAD3B, RALYL, DGAT2L7P, RALY, NT5C2, HSPH1, MRPS18A,
CEP250, DNAJB6, WNK4, DHX15, EPRS1, HTATSF1, MYBBP1A, XPO1, CHCHD2, MMUT, RPS9, BYSL, EEF1G, ASB2, SNRPD1, MRPL19, BAZ1A, ME2, KRT10, SPOUT1, RPS15A, TXN, COX4I1, TFB1M, RPL21,
RNH1, PDCD6, HR, GOLGA3, GRPEL1, METTL17, DIMT1, SNRPC, KLHL12, ARHGEF2, RPS4Y1, SF3B1, RPS11, PIP, MYCBP2, ACADVL, SAMHD1, RARS2, DDX1, RPLP1, ABCB7, ESR2, HSPA8, IRS4, DKC1,
HELLS, FNTA, SEC23A, POLRMT, TMLHE, PSMB1, GNL3, DBT, GEMIN4, SMN2, SMARCAL1, H2BC15, DLAT, SQSTM1, LAMB1, GTPBP4, SMARCC1, PSMC1, RNPS1, FASTKD2, KRT9, TECR, TRIM28, DNAJA1, RPL27,
CHM, SFXN1, PRDX4, RBFA, RBM15B, IDH3A, SUMO4, MRPL51, HNRNPA0, MRPL50, FLG2, LRRC47, NCOA3, PCBP1, SMTN, CGN, TUFM, RRP1, DLD, VIM, ECI1, MRPS28, PRKN, PLA2G7, BCLAF1,
GIGYF1, YWHAQ, MRPS30, SRSF7, ELP1, FXR2, GMDS, HNRNPDL, HBA2, MRPS10, TUBB2A, PRMT5, MIF, SNRNP70, MLLT1, CWC27, SUCLG1, CCT5, RPL35, EFTUD2, SERPINH1, MED24, GADD45GIP1, SURF6, GRB2,
NASP, EIF3M, ARNT, EPB41L5, DDX39A, IPO13, YBX1, SLIT2, SKIC8, AGO3, RPN1, BRD8, MRPL15, ALDH1L2, MKI67, MRPS27, RPS24, LRPPRC, CHTOP, GART, CNTRL, MAP4, AKAP8L, DYNLL1, YBX3,
GRWD1, YWHAB, RBBP6, HNRNPL, RPL13AP3, ELAVL1, MRPS6, MED23, MRPL13, ACAD11, TP53, ERH, PRKAR2A, PSMB5, RPS3, RPUSD3, CLINT1, POLR2B, MYO9B, MRPS24, SIN3A, PDIA6, TIMM50, TRUB2, CANX,
CAPZB, MRPL24, PRDX1, PSMD1, RANBP9, PTBP1, TAF15, PPIA, TMED7, RBM3, YBEY, CCT6A, FAM120A, SLC25A10, RPL11, NIPSNAP1, PSMD3, RPSA, DDOST, IDH3G, USP34, COPS5, HNRNPUL1, PRPF38B, NEK1,
KRR1, SSB, KRT1, MTRES1, MRRF, TNRC6B, HSPA7, NDUFS3, MRPL10, MOV10, SEC61A1, MAP7D1, TARS2, PDCD6IP, HACL2, TCOF1, MRPL40, HDGF, SENP3, SLC25A3, LAS1L, HNRNPAB, PSMC4, CSTB, SLC25A13,
CUL3, CCT2, PGAM5, MAMDC2, LTV1, BEND5, MYO3B, TICAM2, MYL12A, POTEKP, ACTA2, NDUFA5, HAUS2, RFC1, TOGARAM1, KRT14, SRSF4, MRPS7, FASN, TMED10, TIA1, FIP1L1, CHCHD2P9, PSMC3, RMDN3,
DDA1, SLC25A12, MRPS14, UBB, RIMS2, RPL4, TRIM24, PNPT1, HNRNPF, MTAP, SUMO2, GANAB, NDUFS2, PLOD1, NDUFS8, MRPS15, KPNA4, PPP6C, RPL19, RUVBL1, EIF3E, FASTKD1, DENND3, RPLP2, PSMA2,
PHB1, RPLP0P6, SMAD6, NCOR1, SARS2, H4C6, FTSJ3, SMC2, IQCB1, ITCH, PIK3R4, ALDH3A2, GSPT1, PRDX2, GCC2, NOP56, CMAS, RBM12B, RPS29, YAE1, EIF3F, NAT10, RPN2, TMED9, SARS1,
KRT5, MCU, MRPL17, MDH2, PIK3CA, TSR1, HCFC2, DNAJC10, MYC, DHCR7, AIFM1, ACTN3, RANBP2, ZFR, SAFB, TRAP1, QARS, U2SURP, ARG1, NBPF8, CCT4, TRIM11, ACOT9, PABPC1, MAP1LC3A,
RPS17, CDC37, PRDX5, BAG4, IMMT, PPT1, MRPL14, EIF4ENIF1, STRBP, CPSF6, TIAL1, UTP14A, TEX10, MRM1, WWP1, RBM47, ARPC2, HNRNPM, TCP1, HADHA, HIGD1A, PKP3, MRPL27, DAZAP1, TRRAP,
SLC4A5, RPL38, AP2A1, SAFB2, LONP1, PSMA3, RPS6, TUBB4B, NEFH, DNTTIP1, AKAP8, RRP12, CDC5L, MTG1, PTPN14, RTCB, MRPL43, PYCR2, TUBA3C, HSPA6, MRPL12, XPOT, MYH13, ISCA1, DHX9,
IQGAP2, H2AJ, RBMXL2, MRPL48, MRPS17, RPF2, TFG, C1QBP, SHOC2, PSMD4, SUCLG2, THOC6, KRT13, RPS14, NFKBIL1, DHX36, CCT3, COPG1, RPP30, MED27, ATP5MG, NSUN4, MRPL23, SRRM2, PKM,
PUS1, S100A9, MCM3, NUP133, MAPKAP1, IQGAP3, SFPQ, HNRNPH2, PSMD12, H1-2, RPL10A, RPS19, FMR1, MRPL20, EIF3H, FBXW8, ZCCHC8, ESR1, MALSU1, STAU1, HNRNPH3, GLUD1, ERAL1, SSR1, RPS26,
VDAC3, THRAP3, IGF2BP3, RPL3L, ILF3, ZNF281, MRPS9, NRIP1, PMPCB, RPL13, GSTP1, PTCD1, CNN1, DHX8, EXOSC10, GMPS, IPO4, TMPO, SNRNP200, RPS3A, PRPF8
